Disease: cerebellofaciodental syndrome
Species: Drosophila melanogaster
Database: Alliance of Genome Resources disease annotations
Description: A syndrome that is characterized by delayed development, intellectual disability, abnormal facial and dental findings, and cerebellar hypoplasia and that has material basis in homozygous or compound heterozygous mutation in the BRF1 gene on chromosome 14q32.
Identifier: DOID:0080898
Synonyms: BRF1-RELATED CONDITION; cerebellar-facial-dental syndrome; CFDS
Parent terms: is a autosomal recessive disease; is a cerebellar ataxia; is a intellectual disability; is a tooth disease; is a syndrome; is a Facies; is a Developmental Disabilities
Evidence codes: IEA electronic annotation

Associated genes (1):
- Brf (Brf RNA polymerase III subunit): implicated via orthology, IEA based on BRF1 (Hsa), BRF1 (Sce)
